Toll Like Receptor 9 (TLR9) Cascade
Rattus norvegicus, Reactome, Enrichment Map gene sets

Identifier: R-RNO-168138.1
Note: members projected from human orthologs

Genes (90):
- Rps6ka1 (ribosomal protein S6 kinase A1)
- Vrk3 (VRK serine/threonine kinase 3)
- Tlr9 (toll-like receptor 9)
- Nlrc5 (NLR family, CARD domain containing 5)
- Ppp2cb (protein phosphatase 2 catalytic subunit beta)
- Traf6 (TNF receptor associated factor 6)
- Tasl (TLR adaptor interacting with endolysosomal SLC15A4)
- Irak1 (interleukin-1 receptor-associated kinase 1)
- Rps27a (ribosomal protein S27a)
- Cd14 (CD14 molecule)
- Nkiras2 (NFKB inhibitor interacting Ras-like 2)
- Peli3 (pellino E3 ubiquitin protein ligase family member 3)
- Map2k3 (mitogen activated protein kinase kinase 3)
- Ppp2r1b (protein phosphatase 2 scaffold subunit A beta)
- Nlrx1 (NLR family member X1)
- Mapk10 (mitogen activated protein kinase 10)
- Ubbl1 (ubiquitin B like 1)
- Peli1 (pellino E3 ubiquitin protein ligase 1)
- Slc15a4 (solute carrier family 15 member 4)
- S100b (S100 calcium binding protein B)
- Dusp4 (dual specificity phosphatase 4)
- Ube2v1l1 (ubiquitin conjugating enzyme E2 V1 like 1)
- Nfkbia (NFKB inhibitor alpha)
- Map3k7 (mitogen activated protein kinase kinase kinase 7)
- Irf5 (interferon regulatory factor 5)
- Hmgb1l1 (high mobility group box 1 like 1)
- Nod2 (nucleotide-binding oligomerization domain containing 2)
- Mapk14 (mitogen activated protein kinase 14)
- Map3k1 (mitogen-activated protein kinase kinase kinase 1)
- Dusp7 (dual specificity phosphatase 7)
- Ppp2ca (protein phosphatase 2 catalytic subunit alpha)
- Hmgb1l2 (high mobility group box 1 like 2)
- Irf7 (interferon regulatory factor 7)
- Rps6ka5 (ribosomal protein S6 kinase A5)
- Dusp3 (dual specificity phosphatase 3)
- Ikbkg (inhibitor of nuclear factor kappa B kinase regulatory subunit gamma)
- Mapk1 (mitogen activated protein kinase 1)
- Nfkb2 (nuclear factor kappa B subunit 2)
- Hmgb1 (high mobility group box 1)
- App (amyloid beta precursor protein)
- Tab1 (TGF-beta activated kinase 1/MAP3K7 binding protein 1)
- Ly96 (lymphocyte antigen 96)
- LOC134483981 (high mobility group protein B1-like)
- Rbsn (rabenosyn, RAB effector)
- Peli2 (pellino E3 ubiquitin protein ligase family member 2)
- Ppp2r1a (protein phosphatase 2 scaffold subunit A alpha)
- Ubb (ubiquitin B)
- Map2k7 (mitogen activated protein kinase kinase 7)
- Usp18 (ubiquitin specific peptidase 18)
- Usp14 (ubiquitin specific peptidase 14)
- Ripk2 (receptor-interacting serine-threonine kinase 2)
- Rps6ka3 (ribosomal protein S6 kinase A3)
- Jun (Jun proto-oncogene, AP-1 transcription factor subunit)
- Mapkapk2 (MAPK activated protein kinase 2)
- N4bp1 (Nedd4 binding protein 1)
- Rela (RELA proto-oncogene, NF-kB subunit)
- Atf1 (activating transcription factor 1)
- Mapk8 (mitogen-activated protein kinase 8)
- Irak2 (interleukin-1 receptor-associated kinase 2)
- Ticam1 (TIR domain containing adaptor molecule 1)
- Tab3 (TGF-beta activated kinase 1 (MAP3K7) binding protein 3)
- Eea1 (early endosome antigen 1)
- Ecsit (ECSIT signaling integrator)
- Mapk3 (mitogen activated protein kinase 3)
- Atf2 (activating transcription factor 2)
- Chuk (component of inhibitor of nuclear factor kappa B kinase complex)
- Mapk7 (mitogen-activated protein kinase 7)
- Rps6ka2 (ribosomal protein S6 kinase A2)
- Map2k6 (mitogen-activated protein kinase kinase 6)
- Map2k4 (mitogen activated protein kinase kinase 4)
- Casp8 (caspase 8)
- Mapk11 (mitogen-activated protein kinase 11)
- Pik3r4 (phosphoinositide-3-kinase, regulatory subunit 4)
- Ubc (ubiquitin C)
- Fos (Fos proto-oncogene, AP-1 transcription factor subunit)
- Ager (advanced glycosylation end product-specific receptor)
- Mapkapk3 (MAPK activated protein kinase 3)
- Pik3c3 (phosphatidylinositol 3-kinase, catalytic subunit type 3)
- Nod1 (nucleotide-binding oligomerization domain containing 1)
- Tab2 (TGF-beta activated kinase 1/MAP3K7 binding protein 2)
- Ikbkb (inhibitor of nuclear factor kappa B kinase subunit beta)
- Lrrc14 (leucine rich repeat containing 14)
- Mapk9 (mitogen-activated protein kinase 9)
- Nkiras1 (NFKB inhibitor interacting Ras-like 1)
- Ticam2 (TIR domain containing adaptor molecule 2)
- Tlr4 (toll-like receptor 4)
- Dusp6 (dual specificity phosphatase 6)
- Traf2 (Tnf receptor-associated factor 2)
- Nfkbib (NFKB inhibitor beta)
- Ppp2r5d (protein phosphatase 2, regulatory subunit B', delta)
